GTS-21
Homo sapiens, Probes & Drugs

Targets (9):
- CHRNB2 (cholinergic receptor nicotinic beta 2 subunit): biochemical pActivity 7.08; cellular pActivity 7.29
- CHRNA4 (cholinergic receptor nicotinic alpha 4 subunit): biochemical pActivity 7.08; cellular pActivity 7.29
- CHRNB4 (cholinergic receptor nicotinic beta 4 subunit): cellular pActivity 5.6
- CHRNB1 (cholinergic receptor nicotinic beta 1 subunit): cellular pActivity 5.41
- CHRND (cholinergic receptor nicotinic delta subunit): cellular pActivity 5.41
- CHRNA3 (cholinergic receptor nicotinic alpha 3 subunit): cellular pActivity 5.6
- CHRNA7 (cholinergic receptor nicotinic alpha 7 subunit): agonist; biochemical pActivity 6.8; cellular pActivity 5.46; drug target
- CHRNG (cholinergic receptor nicotinic gamma subunit): cellular pActivity 5.41
- CHRNA1 (cholinergic receptor nicotinic alpha 1 subunit): cellular pActivity 5.41
